# NCIH1693

Organism: Homo sapiens
Source: Harmonizome dataset DepMap CRISPR Gene Dependency
Set type: cell line
Association: gene-cell line associations by sensitivity of cell line to gene knockdown
Measurement: relative cell proliferation

Lung Adenocarcinoma cell line (Cancer Dependency Map)

Genes (239):
ARHGAP12, JCAD, GOLGA1, UBE2D2, ODAD2, ARL9, TBC1D23, CYB561D2, ZNF438, MKX, GJD4, STX3, KANK4, CLEC16A, DYNLT5, SVIL, SMARCA2, NRP1, KIF2B, TAAR6, ZNF493, TMEM209, GARIN6, VPS37B, LEPR,
ATG4C, PEX5, RAB2A, IFT22, ANKRD30A, ATP7A, CDHR1, MSH4, CRYGC, FAIM2, TRABD2A, TYW1, CPA1, TVP23A, RPH3A, TP53I11, PEX26, CTH, TRIM50, PEX2, ZNF24, PEX12, ACOX1, SCARB1, CKLF,
TPST1, PDE4C, TNP2, ZNF37A, CASP10, OIT3, MON2, TEAD3, TSSK4, ORMDL3, AK5, OR4D9, CLIP2, CUX2, PLG, SLC25A52, KCNK13, GRM8, C19orf67, PITPNM2, IHO1, DUSP10, PRKAG3, USP44, SLC38A7,
DIRAS3, TNFRSF17, CHRNA4, COG5, GSDMB, F2, DIAPH3, BLTP1, ATP6V0A4, CRYZ, PEX1, ZNF597, ABCC3, PDK2, BAMBI, XPR1, SFTPB, ITGB1, ZNF142, NAT8, DNAI3, TMEM116, ST3GAL5, GSDMA, DMGDH,
AAK1, ZC3H7A, IL31, MYL2, ADGRG7, HSD17B4, PLTP, SEPTIN4, PNLDC1, ATRNL1, ZNF33A, RERE, SUGP2, SCGB1D2, OR4B1, JTB, LRRC75B, PEX6, SLC22A8, CAPG, KRT79, CYP2A13, LRRC46, OR2AE1, SGIP1,
KHDC3L, FITM1, ZNF548, LAPTM4B, MYL12A, SAXO4, CYP3A7, COL12A1, CAMSAP2, ZNF383, RAB3IL1, GANC, ABCA4, ANG, MYO1H, ATG2A, SLC26A8, PRSS35, PEX3, GJC2, LRRC8B, CBLIF, RPE65, TUBA8, EIPR1,
TEC, ACCSL, CCDC7, TNFRSF19, NUP188, THRA, PDGFRA, SMYD1, NXPH3, BMPR2, PARP4, GJA3, NGFR, USP24, MYBPC3, CDV3, SLC22A25, C3orf18, RRAGD, AFTPH, OR5B21, SUSD2, REEP1, PDE4B, GPNMB,
NAA35, PSMD9, DCLK1, ASIC1, TOMM5, CCDC157, USP1, BECN1, HSD3B7, CPNE6, VCF2, CCN6, TRO, COG7, HAPLN4, CCDC74A, CA10, KY, PRSS38, INTU, CTAGE1, GDPD2, RCVRN, YAP1, CLDN16,
USP34, OR51I1, PON1, MMAB, CPA2, F3, RYR1, SYT13, HPX, GMIP, ACKR4, B4GALNT2, MYPN, HSD11B1, FRMPD1, LURAP1, DOCK3, SPIC, DSG3, VAMP8, PHF24, ESCO1, DHX58, USP18, PARD6B,
COG6, IRF6, ANKRD6, MS4A8, MKRN1, MYBPH, PCNP, STX1B, EPC1, NXPE3, SHMT1, ZNF790, TAL2, AIFM2

Link: https://depmap.org/portal/cell_line/ACH-000021
